# sulfur compound binding

Organism: Escherichia coli K-12
Source: Gene Ontology annotations
Aspect: molecular function
Evidence codes: IDA direct assay; IEA electronic annotation

Binding to a sulfur compound.

Genes annotated directly (2):
- cysP (thiosulfate/sulfate ABC transporter periplasmic binding protein CysP): enables, IEA
- sbp (sulfate/thiosulfate ABC transporter periplasmic binding protein Sbp): enables, IEA

Complexes and other annotated entities (2):
- tRNA-specific 2-thiouridylase tusE-mnmA complex: enables, IDA PMID:16387657
- TusBCDE complex: enables, IDA PMID:16387657

Further genes annotated to more specific terms (37):
- aceE (pyruvate dehydrogenase E1 component)
- aceF (pyruvate dehydrogenase E2 subunit)
- acpP (acyl carrier protein)
- ampH (peptidoglycan DD-carboxypeptidase/peptidoglycan DD-endopeptidase)
- birA (DNA-binding transcriptional repressor/biotin-)
- cmoA (carboxy-S-adenosyl-L-methionine synthase)
- dacA (D-alanyl-D-alanine carboxypeptidase DacA)
- dacB (peptidoglycan DD-endopeptidase DacB)
- dacC (D-alanyl-D-alanine carboxypeptidase DacC)
- dacD (D-alanyl-D-alanine carboxypeptidase DacD)
- dam (DNA adenine methyltransferase)
- dxs (1-deoxy-D-xylulose-5-phosphate synthase)
- elfC (putative fimbrial usher protein ElfC)
- entB (enterobactin synthase component B)
- entF (apo-serine activating enzyme)
- fadR (DNA-binding transcriptional dual regulator FadR)
- ftsI (peptidoglycan DD-transpeptidase FtsI)
- gcl (glyoxylate carboligase)
- grxC (reduced glutaredoxin 3)
- gstB (glutathione S-transferase GstB)
- ilvB (acetohydroxy acid synthase I subunit IlvB)
- ilvI (acetolactate synthase/acetohydroxybutanoate synthase, catalytic subunit)
- menD (2-succinyl-5-enolpyruvyl-6-hydroxy-3-cyclohexene-1-carboxylate synthase)
- moaA (GTP 3',8'-cyclase)
- mrcA (peptidoglycan glycosyltransferase/peptidoglycan DD-transpeptidase MrcA)
- mrdA (peptidoglycan DD-transpeptidase MrdA)
- oxc (oxalyl-CoA decarboxylase)
- panZ (PanD maturation factor)
- PBP1Balpha
- pbpC (peptidoglycan glycosyltransferase PbpC)
- poxB (pyruvate oxidase)
- queE (putative 7-carboxy-7-deazaguanine synthase QueE)
- sucA (subunit of E1(0) component of 2-oxoglutarate dehydrogenase)
- sucB (2-oxoglutarate dehydrogenase E2 subunit)
- thiB (thiamine ABC transporter periplasmic binding protein)
- tktA (transketolase 1)
- yfeW (penicillin binding protein 4B)

Identifier: GO:1901681
Synonyms: sulfur molecular entity binding
Parent terms: is a binding
Child terms with annotated genes: heparin binding (1); penicillin binding (11); biotin binding (1); thiamine binding (1); thiamine pyrophosphate binding (11); phosphopantetheine binding (3); lipoic acid binding (2); thiosulfate binding (1); sulfate binding (2); glutathione binding (2); acyl-CoA binding (2); S-adenosyl-L-methionine binding (4)
